thoracic kyphosis
Homo sapiens, Harmonizome dataset HPO Gene-Disease Associations

Over curvature of the thoracic region, leading to a round back or if sever to a hump. (Human Phenotype Ontology, HP_0002942)

Link: http://compbio.charite.de/hpoweb/showterm?id=HP:0002942
Set type: phenotype
Association: gene-phenotype associations by mapping disease genes to disease phenotypes
Measurement: association by data aggregation

Genes (13):
ALDH3A2 AMER1 ANKRD11 COL2A1 DYM GNPTAB GUSB MAN2B1 MGAT2 NPR2 SMARCAL1 SRD5A3 WDR81
